Organism: Sus scrofa
Source: Gene Ontology annotations
Aspect: biological process
Evidence codes: IEA electronic annotation; ISS sequence or structural similarity

Genes annotated directly (1):
- INHBA (inhibin subunit beta A): involved in, ISS; IEA

GO term: progesterone secretion
The regulated release of progesterone, a steroid hormone, by the corpus luteum of the ovary and by the placenta.
Identifier: GO:0042701
Parent terms: is a cellular process involved in reproduction in multicellular organism; is a ovulation cycle process; is a steroid hormone secretion; part of luteinization
